Organism: Escherichia coli K-12 MG1655
Source: iModulonDB, dataset precise278
Method: independent component analysis of an RNA expression compendium
Expression variance explained: 0.12%

Member genes:
- cra (b0080): DNA-binding transcriptional dual regulator Cra [Transcription]
- sfsA (b0146): putative DNA-binding transcriptional regulator of maltose metabolism [Transcription]
- erpA (b0156): iron-sulfur cluster insertion protein ErpA [Energy production and conversion]
- ylbH (b0499): putative RHS domain-containing protein YlbH [Cell wall/membrane/envelope biogenesis]
- ybhC (b0772): outer membrane lipoprotein YhbC [Cell wall/membrane/envelope biogenesis]
- potH (b0856): putrescine ABC transporter membrane subunit PotH [Inorganic ion transport and metabolism]
- aspC (b0928): aspartate aminotransferase [Amino acid transport and metabolism]
- ompW (b1256): outer membrane protein W [Cell wall/membrane/envelope biogenesis]
- ldhA (b1380): D-lactate dehydrogenase [Energy production and conversion]
- ydfZ (b1541): putative selenoprotein YdfZ [Function unknown]
- mdtI (b1599): multidrug/spermidine efflux pump membrane subunit MdtI [Inorganic ion transport and metabolism]
- ydgH (b1604): DUF1471 domain-containing protein YdgH [Function unknown]
- yeaD (b1780): putative aldose 1-epimerase YeaD [Carbohydrate transport and metabolism]
- yobF (b1824): DUF2527 domain-containing protein YobF [Function unknown]
- yodC (b1957): protein YodC [Function unknown]
- cobT (b1991): nicotinate-nucleotide--dimethylbenzimidazole phosphoribosyltransferase [Nucleotide transport and metabolism]
- cobS (b1992): cobalamin 5'-phosphate synthase [Coenzyme transport and metabolism]
- wbbH (b2035): putative O-antigen polymerase [RNA processing and modification]
- mrp (b2113): P-loop NTPase family protein [Cell cycle control, cell division, chromosome partitioning]
- menH (b2263): 2-succinyl-6-hydroxy-2,4-cyclohexadiene-1-carboxylate synthase [Coenzyme transport and metabolism]
- nuoK (b2279): NADH:quinone oxidoreductase subunit K [Energy production and conversion]
- nuoJ (b2280): NADH:quinone oxidoreductase subunit J [Energy production and conversion]
- glk (b2388): glucokinase [Nucleotide transport and metabolism]
- yfiM (b2586): protein YfiM [Function unknown]
- ascG (b2714): DNA-binding transcriptional repressor AscG [Transcription]
- nlpD (b2742): murein hydrolase activator NlpD [Cell cycle control, cell division, chromosome partitioning]
- ygbE (b2749): conserved inner membrane protein YgbE [Function unknown]
- queE (b2777): putative 7-carboxy-7-deazaguanine synthase QueE [Nucleotide transport and metabolism]
- yggR (b2950): Type II/IV secretion system family protein [Cell motility]
- yggN (b2958): putative EcfF [Function unknown]
- livJ (b3460): branched chain amino acid/phenylalanine ABC transporter periplasmic binding protein [Amino acid transport and metabolism]
- ftsE (b3463): cell division protein FtsE [Cell cycle control, cell division, chromosome partitioning]
- yhjR (b3535): PF10945 family protein YhjR [Function unknown]
- xylB (b3564): xylulokinase [Nucleotide transport and metabolism]
- yiaT (b3584): outer membrane protein YiaT [Cell wall/membrane/envelope biogenesis]
- rpmH (b3703): 50S ribosomal subunit protein L34 [Translation, ribosomal structure and biogenesis]
- asnA (b3744): asparagine synthetase A [Nucleotide transport and metabolism]
- rbsD (b3748): D-ribose pyranase [Carbohydrate transport and metabolism]
- ghxP (b4064): guanine/hypoxanthine transporter GhxP [Function unknown]
- nsrR (b4178): DNA-binding transcriptional repressor NsrR [Transcription]
- yjjU (b4377): putative patatin-like phospholipase YjjU [Function unknown]
- yjjV (b4378): putative DNase YjjV [Replication, recombination and repair]

iModulon: uncharacterized-2 iModulon
Function: Unknown Function
Category: Uncharacterized
